Organism: Homo sapiens
Source: miEAA, GO Annotations indirect mature

microRNAs (1):
hsa-miR-544a

microRNA set: positive regulation of satellite cell activation involved in skeletal muscle regeneration (GO:0014718)
